Set: prlr
Species: Homo sapiens
Database: Harmonizome dataset GeneRIF Biological Term Annotations
Description: prolactin receptor. This gene encodes a receptor for the anterior pituitary hormone, prolactin, and belongs to the type I cytokine receptor family. Prolactin-dependent signaling occurs as the result of ligand-induced dimerization of the prolactin receptor. Several alternatively spliced transcript variants encoding different membrane-bound and soluble isoforms have been described for this gene, which may function to modulate the endocrine and autocrine effects of prolactin in normal tissue and cancer. [provided by RefSeq, Feb 2011] (NCBI Entrez Gene Database, 5618)
Set type: biological term
Association: gene-biological term associations from literature-supported statements describing functions of genes
Measurement: association by literature curation

Genes (16):
- SLC30A2 (solute carrier family 30 member 2)
- GHR (growth hormone receptor)
- PRLR (prolactin receptor)
- EZH2 (enhancer of zeste 2 polycomb repressive complex 2 subunit)
- ERBB2 (erb-b2 receptor tyrosine kinase 2)
- ESR1 (estrogen receptor 1)
- BTRC (beta-transducin repeat containing E3 ubiquitin protein ligase)
- HMGN2 (high mobility group nucleosomal binding domain 2)
- JAK2 (Janus kinase 2)
- TP53 (tumor protein p53)
- GSK3B (glycogen synthase kinase 3 beta)
- PRL (prolactin)
- ITGB1 (integrin subunit beta 1)
- STAT5A (signal transducer and activator of transcription 5A)
- PGR (progesterone receptor)
- TNF (tumor necrosis factor)
